Set: MO-T
Species: Homo sapiens
Database: Harmonizome dataset COSMIC Cell Line Gene CNV Profiles
Set type: cell line
Association: gene-cell line associations by copy number variation of gene across cell lines
Measurement: copy number variation by microarray

Low copy number (8):
TRAV20, TRD, MTRNR2L6, PRSS1, TRA, TRAC, TRDC, TARP
